Organism: Bacillus subtilis 168
Source: iModulonDB, dataset nicolas
Method: independent component analysis of an RNA expression compendium
Expression variance explained: 0.22%

Member genes:
- manR (BSU_12000): transcriptional activator, PRD-type [Carbohydrate transport and metabolism]
- manP (BSU_12010): mannose-specific [[category|SW 1.2.2|PTS]], EIIBCA [Carbohydrate transport and metabolism]
- manA (BSU_12020): mannose-6-phosphate isomerase
- S439 (new_1275640_1275738): intergenic region
- S440 (new_1275740_1275808): 5'UTR of yjdF
- yjdF (BSU_12030): unknown [Function unknown]

iModulon: ManR – Mannose iModulon
Regulator: ManR
Function: Utilization of mannose for cell wall synthesis. Needed for exponential growth in LB media (absent glucose) or in the presence of fructose
Category: Carbon
Overlap with the known regulon: precision 100%, recall 100%
